# abnormal prostate gland dorsolateral lobe morphology

Organism: Mus musculus
Source: Mouse Genome Informatics, Mammalian Phenotype annotations of single-gene genotypes

any structural anomaly of the rodent prostate lobe that lies in the triangular area between urethra and seminal vesicle

Genes whose perturbation gives this phenotype (5):
- Elac2 (elaC ribonuclease Z 2): Elac2<em1Afi>/Elac2<em1Afi> PMID:37093546
- Acp3 (acid phosphatase 3): Acp3<tm1Pivi>/Acp3<tm1Pivi> PMID:24039861
- Cdkn1b (cyclin dependent kinase inhibitor 1B): Cdkn1b<tm1Ako>/Cdkn1b<tm1Ako> PMID:16014817
- Cdkn1a (cyclin dependent kinase inhibitor 1A): Cdkn1a<tm1Tyj>/Cdkn1a<tm1Tyj> PMID:16014817
- Pip (prolactin induced protein): Pip<tm1Myal>/Pip<tm1Myal> PMID:20052012

Further genes annotated to more specific terms (6):
- Msmb (beta-microseminoprotein)
- Ahr (aryl-hydrocarbon receptor)
- Cyp19a1 (cytochrome P450, family 19, subfamily a, polypeptide 1)
- Nkx3-1 (NK3 homeobox 1)
- Pten (phosphatase and tensin homolog)
- Hoxa13 (homeobox A13)

Identifier: MP:0009381
Synonyms: abnormal DLP morphology; abnormal dorsolateral prostate morphology
Parent terms: is a abnormal prostate gland morphology
Child terms with annotated genes: prostate gland lateral lobe hypoplasia (1); enlarged prostate gland dorsolateral lobe (6); small prostate gland dorsolateral lobe (3)
